Organism: Mus musculus
Source: Enrichr library MGI Mammalian Phenotype Level 4 2024
Set type: genes associated with a phenotype
Resource: http://www.informatics.jax.org/

Genes (12):
Itgb3, Ttn, Ndufs6, Atp2a2, Des, Timp1, Lepr, Ace2, Cryab, Hspb8, Dnm1l, Slc8a1

Gene list: Increased Left Ventricle Diastolic Pressure MP:0003819
